Phenotype: telomeric regions absent from linear chromosomes
Species: Schizosaccharomyces pombe
Database: PomBase single-locus phenotype annotations
Description: A physical cellular phenotype observed in the vegetative growth phase of the life cycle in which chromosomes remain linear, but lose telomeric repeats. Subtelomeric DNA may also be lost.
Identifier: FYPO:0005404
Synonyms: telomeric regions absent from linear chromosomes during vegetative growth
Parent terms: is a abnormal chromosome morphology during vegetative growth

Genes whose perturbation gives this phenotype (4):
- ccq1 (shelterin complex HEAT repeat subunit Ccq1): ccq1-T93A (amino_acid_mutation, Not assayed or wild type, gel electrophoresis) PMID:29216371
- stn1 (telomere cap complex subunit Stn1): stn1-226 (amino_acid_mutation, Not assayed or wild type, gel electrophoresis) PMID:29774234
- ter1 (ncRNA): ter1delta-1036-1095 (partial_nucleotide_deletion, Knockdown, gel electrophoresis) PMID:26305931; ter1delta (deletion, gel electrophoresis) PMID:26305931; ter1delta-1055-1064 (partial_nucleotide_deletion, Overexpression, gel electrophoresis) PMID:26305931; 1 more
- trt1 (telomerase reverse transcriptase Trt1): trt1delta (deletion, gel electrophoresis) PMID:18160711; trt1-D743A (amino_acid_mutation, Not assayed or wild type, gel electrophoresis) PMID:18160711
